Relations of Homo sapiens SIGLEC7 in curated interaction databases, through Pathway Commons

SIGLEC7 interacts with BMP2K (IntAct) [PMID 35452674]; GRB2 (HPRD) [PMID 8188688]; IFT74 (IntAct/BioGRID) [PMID 28514442, 33961781]; LGALS1 (IntAct/BioGRID) [PMID 28514442]; LGALS3BP (BioGRID) [PMID 25320078]; PTPN11 (BioGRID/HPRD) [PMID 10499918, 15703304]; PTPN6 (BioGRID) [PMID 15703304]; SMIM1 (IntAct/BioGRID) [PMID 32296183]; SOCS3 (BioGRID) [PMID 17138568]; TLR3 (IntAct) [PMID 25187624]; TLR4 (IntAct) [PMID 25187624]; TLR5 (IntAct) [PMID 25187624]; TRAF4 (HPRD) [PMID 10514511]; WDR89 (IntAct/BioGRID) [PMID 28514442, 33961781].